microRNA set: GO0006816 calcium ion transport
Species: Homo sapiens
Database: miEAA, miRWalk GO mature

microRNAs (72):
hsa-miR-30a-5p, hsa-miR-98-5p, hsa-miR-193b-3p, hsa-miR-106b-5p, hsa-miR-103a-3p, hsa-miR-1914-3p, hsa-miR-24-3p, hsa-miR-652-3p, hsa-miR-125b-5p, hsa-miR-17-3p, hsa-miR-93-3p, hsa-let-7d-5p, hsa-miR-18a-3p, hsa-miR-192-5p, hsa-miR-25-3p, hsa-miR-769-3p, hsa-miR-124-3p, hsa-let-7b-5p, hsa-miR-221-3p, hsa-miR-1-3p, hsa-let-7c-5p, hsa-miR-186-5p, hsa-miR-26b-5p, hsa-miR-19b-3p, hsa-miR-93-5p,
hsa-miR-10a-5p, hsa-miR-324-3p, hsa-miR-130b-3p, hsa-miR-92a-3p, hsa-miR-17-5p, hsa-miR-199a-5p, hsa-miR-32-5p, hsa-miR-423-3p, hsa-miR-34a-5p, hsa-miR-375-3p, hsa-miR-16-5p, hsa-miR-31-5p, hsa-miR-877-3p, hsa-miR-196a-5p, hsa-let-7a-5p, hsa-miR-331-3p, hsa-miR-3200-3p, hsa-miR-196b-5p, hsa-miR-7-5p, hsa-miR-744-3p, hsa-miR-92b-5p, hsa-miR-27b-3p, hsa-miR-340-5p, hsa-miR-92b-3p, hsa-miR-125a-5p,
hsa-miR-562, hsa-miR-128-3p, hsa-miR-222-3p, hsa-miR-29b-3p, hsa-miR-1260b, hsa-miR-183-5p, hsa-miR-324-5p, hsa-miR-146a-5p, hsa-miR-219a-5p, hsa-miR-155-5p, hsa-miR-34b-5p, hsa-miR-615-3p, hsa-miR-335-5p, hsa-miR-23a-3p, hsa-miR-215-5p, hsa-miR-374b-5p, hsa-miR-424-5p, hsa-miR-185-5p, hsa-miR-484, hsa-miR-29b-2-5p, hsa-miR-21-5p, hsa-miR-34c-5p
